# (R)-(-)-3,4-MDMA (hydrochloride)

Organism: Homo sapiens
Source: Probes & Drugs

Targets (6):
- CHRNB2 (cholinergic receptor nicotinic beta 2 subunit): biochemical pActivity 5.54
- SLC6A3 (solute carrier family 6 member 3): biochemical pActivity 5.43
- TAAR1 (trace amine associated receptor 1): cellular pActivity 5.13
- SLC6A4 (solute carrier family 6 member 4): biochemical pActivity 5.54
- CHRNA4 (cholinergic receptor nicotinic alpha 4 subunit): biochemical pActivity 5.54
- HTR2A (5-hydroxytryptamine receptor 2A): biochemical pActivity 5.48
